Hyper-IgE Recurrent Infection Syndrome 6
Homo sapiens, Rat Genome Database disease ontology annotations

An autosomal dominant immunologic disorder characterized by early-childhood onset of severe refractory atopic dermatitis, IgE-mediated food and drug allergies, asthma, and eosinophilic esophagitis. Caused by heterozygous gain-of-function mutation in the STAT6 gene on chromosome 12q13.

Identifier: DOID:9006485
Synonyms: HIES6; Hyper-IgE syndrome 6, autosomal dominant, with recurrent infections
Parent terms: is a hyper IgE syndrome
Evidence codes: IAGP association of genotype and phenotype

Genes annotated directly (1):
- STAT6 (signal transducer and activator of transcription 6): IAGP from ClinVar; IAGP from OMIM; IAGP from ClinVar PMID:16213149; 1 more
